Organism: Mus musculus
Source: Enrichr library ChEA 2022
Set type: target genes near binding peaks of a transcription factor in ChIP experiments
Resource: https://maayanlab.cloud/chea3/

Genes (1868):
A1bg, A2m, Aacs, Aadat, Aatf, Abca13, Abcb10, Abcb7, Abcc12, Abcc4, Abcc5, Abcc6, Abhd6, Abr, Acaca, Acacb, Acly, Aco1, Acot1, Acot11, Acox3, Acsl1, Acta1, Actb, Actbl2,
Actc1, Actn4, Actr2, Actrt2, Acyp2, Adad1, Adamts17, Adamts18, Adamts2, Adamts3, Adamts9, Adamtsl1, Adar, Adarb2, Adck5, Adcy1, Adcyap1, Add2, Add3, Adora2b, Adra1a, Adra2a, Adrb1, Adrb2, Afap1,
Aff3, Afmid, Aga, Agl, Agrn, Agtpbp1, Ahcyl2, Ahdc1, Ajap1, Ak5, Akap10, Akap13, Akap8l, Akirin2, Akt1, Alcam, Aldh1a3, Aldh3a1, Aldoa, Alkbh8, Als2, Ammecr1, Ampd3, Amph, Anapc7,
Angel1, Angpt2, Ank1, Ank2, Ankfn1, Ankle1, Ankrd10, Ankrd11, Ankrd27, Ankrd33, Ankrd48, Ankrd53, Ankrd55, Ankrd6, Ankrd9, Anks1b, Ano2, Ano4, Ano5, Anp32e, Antxr2, Anxa1, Anxa11, Anxa2, Anxa4,
Anxa5, Aoah, Ap1g1, Ap3b1, Ap3s2, Apba1, Apba2, Apbb2, Apc, Api5, Aplp2, Apob, Apool, App, Appbp2, Appl2, Aqp1, Arf1, Arf5, Arglu1, Arhgap10, Arhgap21, Arhgap26, Arhgdia, Arhgef10l, Arhgef7,
Arid1b, Arid2, Arid4a, Arl10, Arl15, Arl4a, Arl4c, Arl4d, Arl8b, Arnt, Arnt2, Arpc1a, Arrb1, Arrdc4, Arsg, Arvcf, Asah1, Asns, Aspscr1, Asrgl1, Atf7ip, Atp10a, Atp10b, Atp11b, Atp12a,
Atp1a1, Atp1b3, Atp2a3, Atp2b2, Atp2c2, Atp6ap2, Atp6v0e2, Atp6v1b2, Atp6v1e2, Atrnl1, Atxn1, Atxn10, Auh, Aup1, Auts2, Axin2, B3galnt2, B3gat2, B3gnt2, B3gnt7, B4galnt3, B4galt7, Bace2, Bach2, Baiap2l1,
Banf1, Barx2, Basp1, Batf, Bbs7, Bcar1, Bcar3, Bcas3, Bccip, Bcdin3d, Bcl11a, Bcl11b, Bclaf1, Bcr, Bet1, Bicd1, Bid, Birc5, Blnk, Bmp4, Bmp7, Bmpr1b, Bmpr2, Bptf, Brca2,
Brd2, Brd3, Brd4, Brd7, Brip1, Btbd9, Btg1, C1galt1, Cabin1, Cachd1, Cacna1a, Cacna1c, Cacna1d, Cacna1e, Cacna2d1, Cadm1, Cadm2, Calcoco1, Calm2, Calr, Camk1d, Camk1g, Camk2b, Camta1, Cand2,
Canx, Capn8, Capns1, Capzb, Card11, Carhsp1, Casc3, Casp8ap2, Casq1, Casq2, Cast, Cbfa2t3, Cbln1, Cbln4, Cbr4, Cbx7, Ccdc39, Ccdc54, Ccdc68, Ccdc77, Ccnd1, Ccnd2, Ccnd3, Ccng2, Ccnh,
Cct6b, Cd109, Cd164, Cd180, Cd244a, Cd300e, Cd68, Cd9, Cd93, Cdc16, Cdc34, Cdc42, Cdc42se2, Cdc73, Cdh1, Cdh10, Cdh13, Cdh18, Cdh2, Cdh20, Cdh3, Cdh5, Cdh6, Cdh7, Cdh8,
Cdh9, Cdk5rap2, Cdk8, Cdkal1, Cdkn2d, Cdon, Cdt1, Cdyl, Cdyl2, Cenpe, Cep164, Cfap263, Cfdp1, Cfl1, Chac2, Chchd3, Chd2, Chd3, Chd7, Chd9, Chfr, Chl1, Chmp2b, Chordc1, Chrdl1,
Chrm3, Chrna7, Chrna9, Chst1, Chst11, Chst2, Cited2, Cldn3, Clec14a, Clec16a, Clgn, Clint1, Cln8, Clptm1l, Cltc, Clybl, Cngb3, Cnn3, Cnot1, Cnot3, Cntn6, Cntnap2, Cntnap3, Cntnap4, Cog2,
Cog6, Col14a1, Col18a1, Col19a1, Col23a1, Col25a1, Col4a1, Col4a2, Col4a3, Col4a5, Col4a6, Commd1, Cops8, Cox10, Cox5a, Cox6c, Cox7c, Cpa3, Cpa6, Cpe, Cpeb3, Cplx2, Cpne2, Cpne7, Cpsf6,
Cpt2, Cpz, Cradd, Crbn, Crebbp, Crhr1, Crip1, Crispld2, Crtc1, Cryaa, Csde1, Csf2ra, Csf3r, Csgalnact1, Csk, Csmd1, Csmd3, Csnk1d, Ctbp2, Ctcf, Ctnna1, Ctnna2, Ctnnd2, Ctsb, Ctso,
Cttnbp2, Cuedc1, Cul1, Cul4a, Cux1, Cux2, Cxadr, Cyb5b, Cyb5d2, Cyb5r3, Cyc1, Cyp17a1, Cyp39a1, Dab1, Dab2, Dach1, Dapk1, Dclk1, Dclk2, Dcn, Dctn1, Ddhd1, Ddit3, Ddx10, Ddx18,
Ddx46, Ddx5, Cr2, Defb1, Dennd5a, Det1, Dgkg, Dgki, Dgkk, Dhcr24, Dhx40, Dip2c, Diras2, Dkk2, Dlc1, Dleu7, Dlg1, Dlgap1, Dlgap2, Dlx4, Dmbx1, Dmd, Dmrt1, Dmxl1, Dnaja2,
Dnajb1, Dnajc1, Dnajc11, Dnajc15, Dnajc19, Dnajc7, Dock10, Dock2, Dock8, Dph5, Dpp10, Dpp6, Dppa4, Dpy19l1, Dpyd, Dpys, Dpysl3, Dpysl5, Drd2, Drd3, Dsel, Dsp, Dst, Dtna, Dtnb,
Dtnbp1, Dtwd1, Dtwd2, Dusp10, Dusp26, Dusp4, Dusp5, Dym, Dync1h1, Dync1i1, Dynll2, Dyrk1a, Dyrk2, Dysf, E2f7, Eapp, Ebf1, Ednra, Eea1, Eef1a1, Eef1e1, Eef2, Eef2k, Eefsec, Efcab6,
Efhb, Efr3a, Egf, Egflam, Ehd2, Ehd4, Eif2b5, Eif3b, Eif3c, Eif4a2, Eif4enif1, Eif4g2, Eif4g3, Eif5, Eif5a, Elac2, Elavl2, Elavl4, Ell2, Elmod2, Elovl2, Elovl4, Elovl5, Elovl6, Elovl7,
Emcn, Emid1, Eml1, Eml4, Eml5, Emp2, Enc1, Enox1, Enpep, Enpp1, Enpp6, Epas1, Epb41l4a, Epb41l4b, Epha4, Epha5, Epha6, Epha7, Ephb1, Ephb2, Epm2a, Eps15, Erbb2, Erbb3, Ereg,
Errfi1, Esm1, Esrrb, Etaa1, Etv6, Evc2, Exoc1, Exoc2, Exoc4, Exoc7, Fa2h, Fabp5, Fam174a, Fancc, Fancl, Far2, Farp1, Fat1, Fat3, Fat4, Fbln5, Fbp1, Fbxl4, Fbxl7, Fbxo11,
Fbxo31, Fbxo47, Fbxo9, Fbxw11, Fbxw4, Fbxw7, Fchsd2, Fcrla, Fgd4, Fgd6, Fgf10, Fgf18, Fgfr1, Fgfr2, Fggy, Fgl1, Fhit, Fhl1, Flot2, Flrt2, Flvcr2, Fmn2, Fn1, Fndc3a, Fndc7,
Foxa1, Foxc1, Foxg1, Foxo1, Foxq1, Frem2, Frg1, Frmd4b, Frmd6, Frmpd4, Frs2, Fstl4, Fth1, Fto, Fundc1, Fus, FUT10, Fut2, Fut8, Fxn, Fxyd1, Fxyd4, Fzd2, Gab1, Gadd45a,
Gadd45b, Gadd45g, Gadl1, Galnt5, Gan, Gap43, Gas2l1, Gas7, Gata2, Gata3, Gata4, Gbp2, Gbx2, Gcgr, Gclc, Gclm, Gdf15, Gdi2, Gfra2, Ggt5, Ghr, Gli2, Gli3, Glis3, Glo1,
Glp2r, Glra1, Glrx3, Gls, Glul, Gmds, Gmpr, Gna11, Gna14, Gnai1, Gnal, Gnas, Gnb1, Gnb1l, Gng12, Gng2, Gng7, Gnl3l, Gnpda2, Golim4, Golph3, Gosr2, Got2, Gpbp1, Gpc5,
Gpc6, Gphn, Gpr157, Gpr26, Gpr37l1, Gpr85, Gprc5d, Gprin3, Grap2, Grb10, Grhl3, Gria1, Gria3, Grid1, Grid2, Grik3, Grin2a, Grin2b, Grip1, Grk1, Grm4, Grm5, Grm7, Grm8, Grpel1,
Grxcr1, Gse1, Gsg1l, Gsk3b, Gspt1, Gtf2h1, Gtf2i, Gtf3a, Gtf3c1, Gtf3c6, Gucy1a2, Gsr, Gypa, Gypc, H6pd, Hace1, Hand1, Hapln1, Hapln3, Has2, Hbs1l, Hdac4, Hdhd3, Hdlbp, Hebp1,
Hectd1, Helz, Hemk2, Hepacam2, Hes1, Hexim1, Hexim2, Hhat, Hhip, Hic2, Hira, Hivep1, Hivep3, Hlcs, Hmga2, Hmgb4, Hmox2, Hnrnpa2b1, Hnrnpd, Hnrnph1, Hnrnpl, Hnrnpu, Hook3, Hormad2, Hoxb3,
Hoxc4, Hrh1, Hs3st1, Hs3st3b1, Hs3st5, Hs6st1, Hsd17b10, Hsd17b2, Hsp90ab1, Hspa4, Hspa5, Htr1a, Htr2c, Hydin, Ibtk, Id2, Id4, Idh2, Ifng, Ifngr2, Ift57, Igf1r, Igfbp3, Igfbp7, Igsf21,
Igsf3, Il12b, Il15, Il16, Il17b, Il21, Il7, Il7r, Impact, Inhba, Inpp4b, Inpp5a, Inpp5b, Inpp5f, Insm2, Insr, Ints10, Intu, Ipo11, Ipo9, Iqsec1, Irf2, Irs1, Irx2, Irx3,
Irx4, Irx5, Irx6, Isx, Itfg1, Itga11, Itpkb, Itprip, Izumo1, Jak1, Jakmip1, Jarid2, Jup, Kank1, Kbtbd8, Kcmf1, Kcna10, Kcnab1, Kcnd2, Kcnd3, Kcng1, Kcnh1, Kcnh3, Kcnh5, Kcnh6,
Kcnip1, Kcnip4, Kcnj12, Kcnj6, Kcnk3, Kcnk9, Kcnmb2, Kcnq1, Kcnq3, Kcnq5, Kcns3, Kctd3, Kif14, Kif1c, Kif2a, Kif3a, Kifc3, Kirrel3, Kit, Klc1, Klf12, Klf2, Klf4, Klf6, Klf9,
Klhdc10, Klhl20, Klhl25, Klhl4, Klhl8, Kpna3, Kpna4, Kras, Krt13, Krt15, Krt17, Krt5, Krt7, Krt8, Ksr1, Ksr2, L1td1, Lama1, Lama2, Lamb2, Laptm5, Larp7, Lars2, Lasp1, Lcp2,
Ldb2, Dld, Lef1, Lemd2, Lemd3, Leo1, Letmd1, Lhfpl2, Lhfpl3, Lhx5, Lhx8, Lif, Lima1, Limch1, Limk2, Lin9, Lipc, Lipf, Litaf, Lmna, Lmx1b, Lnx1, Lpcat2, Lpp, Lrba,
Lrig1, Lrig2, Lrig3, Lrp12, Lrp8, Lrrc32, Lrrc4c, Lrrc58, Lrrc59, Lrrc8d, Lrrc9, Lrrn3, Lrrtm3, Lsamp, Lsm14a, Lsm4, Lsm6, Luzp2, Ly86, Lypd1, Lyplal1, Mab21l1, Macf1, Mad1l1, Maf,
Mafk, Maged1, Magi1, Magi2, Magi3, Malt1, Mamdc2, Maml2, Maml3, Man1c1, Man2a1, Map2k6, Map3k13, Map3k7, Gck, Map4k3, Mapk10, Ebf3, Mapt, Marcks, Marcksl1, Marco, Mark1, Mark2, Matn1,
Matr3, Mb, Mbnl2, Mbtps1, Mc2r, Mcc, Mchr1, Mcl1, Mcm3ap, Mcm5, Mcph1, Mdga2, Mdm4, Med1, Med10, Med24, Med26, Med9, Mef2a, Mef2c, Mef2d, Megf10, Megf9, Meis1, Melk,
Mfap3, Mfhas1, Mfsd11, Mgat4c, Mgat5, Mgat5b, Mgmt, Micall2, Mid1, Mitf, Mki67, Mkln1, Mkrn1, Mllt6, Mmaa, Mmd2, Mme, Mgat2, Morc1, Morc3, Mphosph6, Mpv17l, Mrc2, Mreg, Mrpl14,
Mrps23, Mrps30, Msh2, Msi2, Msr1, Msra, Msx2, Mtg1, Mthfd1l, Mtif2, Mtmr10, Mtmr14, Mtmr3, Mtss1, Mttp, Mtus1, Myb, Mybpc2, Mycbp, Mycn, Myh10, Myh3, Myh9, Myl6b, Mylk,
Myo10, Myo16, Myo18a, Myo1e, Myo1d, Myo3a, Myo5b, Myo9b, Myocd, Myom3, Nampt, Nanos1, Nanos3, Nars2, Nat1, Nav2, Nav3, Nbeal1, Ncald, Ncoa1, Ncoa2, Ncoa4, Ncoa7, Ncor1, Ncor2,
Ndc80, Ndfip2, Ndn, Ndrg1, Ndrg4, Ndst1, Ndst4, Ndufab1, Ndufs4, Nedd1, Negr1, Neil3, Nell2, Neto1, Nf1, Nfat5, Nfe2l3, Nfia, Nfib, Nfil3, Nfix, Nfkb1, Nipa1, Nipbl, Nkain3,
Nkx6-1, Nlgn1, Nlk, Nmd3, Nme7, Nmnat2, Nmt1, Nob1, Nod1, Myc, Nos1, Nos1ap, Nos2, Npas3, Npepps, Nphs1, Nptx2, Npvf, Npy, Npy1r, Npy5r, Nr1d1, Nr1h4, Nr2f2, Nr3c2,
Nr4a3, Nr5a2, Nrcam, Nrg1, Nrip1, Nrsn1, Nrxn3, Nsmce2, Ntn1, Ntrk2, Ntrk3, Nubpl, Nucb2, Nudcd1, Nudcd3, Nudt12, Nudt4, Nudt7, Nufip2, Numa1, Numb, Nup93, Nwd1, Odf1, Ogdh,
Olfm1, Onecut3, Opa1, Ormdl3, Osbp2, Osbpl10, Osbpl1a, Osbpl9, Ostf1, Otud4, Ovol2, Oxr1, Oxtr, P2ry12, P4ha2, Pabpc1, Pabpc4l, Pabpn1, Pafah1b1, Paip2, Palld, Palm, Papss2, Paqr3, Paqr8,
Pard3, Pard3b, Pard6g, Parn, Parp14, Parva, Patz1, Pax2, Pax7, Pbk, Pcbp1, Pcbp2, Pccb, Pcdh10, Pcdh17, Pcdh18, Pcdh19, Pcdh20, Pcdh9, Pcf11, Pcgf2, Pclo, Pcmt1, Pcmtd1, Pcsk9,
Pde10a, Pde1c, Pde3a, Pde4a, Pde4b, Pde4c, Pde4d, Pde7b, Pdia5, Pdia6, Pdk4, Pdlim7, Pdss2, Pdzd2, Pdzrn3, Peli1, Pemt, Pepd, Pex12, Pex2, Pex5l, Pfkfb4, Pfkm, Pfkp, Pfn1,
Pgbd5, Pgk2, Pgls, Pgm5, Pgs1, Phactr1, Phactr2, Phc1, Phf12, Phf2, Phf21b, Phf3, Phkb, Pias1, Pigk, Pik3ip1, Pik3r1, Pik3r2, Pim1, Pisd, Pitpna, Pitpnb, Pitpnc1, Pitpnm2, Pitpnm3,
Pitrm1, Pitx1, Pkd1l2, Pkia, Pkn2, Pla2g3, Pla2g4a, Plac8, Plat, Plce1, Plch1, Plcxd1, Pld1, Plek2, Plekha5, Plekhb1, Plk3, Plxdc2, Plxna2, Plxnc1, Pmfbp1, Pms1, Pnldc1, Pnoc, Podxl,
Pofut2, Polb, Pole4, Polr3k, Pou2f1, Pou3f1, Ppa2, Ppara, Pparg, Ppargc1a, Ppfia2, Ppfibp1, Ppif, Ppm1h, Ppm1l, Ppp1ca, Ppp1r12a, Ppp1r1b, Ppp1r3b, Ppp1r9a, Ppp1r9b, Ppp2ca, Ppp2r2b, Ppp2r5c, Ppp2r5e,
Ppp3ca, Prdx1, Prdx2, Mbp, Prickle1, Prim2, Prima1, Prkaca, Prkar1a, Prkca, Prkcb, Prkce, Prkcq, Prkd2, Prkg1, Prlr, Prok2, Pros1, Prox1, Prss12, Psd3, Psma6, Psmb4, Psmd3, Psmd7,
Psme4, Pstpip1, Ptbp2, Ptch1, Ptchd1, Ptdss1, Ptger3, Ptgfrn, Ptma, Ptn, Ptpn11, Ptpn13, Ptpn14, Ptpn2, Ptpn3, Ptprd, Ptpre, Ptprm, Ptprq, Ptpru, Pttg1ip, Ptx3, Pvr, Pmp22, Pxn,
Pyy, Qsox1, R3hdm2, Rab10, Rab11a, Rab11fip4, Rab22a, Rab38, Rab3b, Rabep2, Rad23b, Rad50, Rai1, Ranbp17, Ranbp9, Rap1b, Rap2b, Rapgef2, Rasa3, Rasgef1c, Rasgrf1, Rasgrf2, Rassf10, Raver2, Rbbp8,
Rbm19, Rbm34, Rbms3, RBMY1A1, Rbpms, Rbpms2, Rcan1, Rcc2, Reep1, Reln, Relt, Rere, Rest, Rfk, Rfx3, Rfx4, Rfx7, Rgl1, Rgma, Rgmb, Rgs18, Rgs6, Rgs9, Rhbdl3, Rhob,
Rhoc, Ric8b, Rims1, Rnf10, Rnf13, Rnf185, Rnf207, Rnf216, Rnf220, Rnf32, Rnf43, Rnf44, Rnh1, Robo1, Robo2, Ropn1, Ror1, Rpap3, Rph3a, Rpl13a, Rpl34, Rpl37, Rpl38, Rpl6, Rpl8,
Rpn1, Rps3, Rps5, Rps6ka1, Rps6kb1, Rps7, Rps9, Rreb1, Rsf1, Rspo3, Rsrc1, Rtl1, Rufy4, Runx1, Runx3, Rxfp1, Rybp, Ryr1, S100a6, S100g, S1pr3, Sall1, Sall3, Samsn1, Sash1,
Sat1, Sc5d, Cd36, Scarb1, Scel, Scg3, Schip1, Scmh1, Scn4a, Scnn1b, Scpep1, Scrg1, Scrn1, Scyl1, Sdad1, Sdccag8, Sdk1, Sdk2, Sec14l1, Sec16b, Sec22a, Sec24b, Sec24c, Sec61a1, Sec61g, Selp,
Sema3a, Sema3g, Sema4a, Sema4b, Sema5a, Sema5b, Sema6a, Serbp1, Serp1, Sertad2, Sesn3, Setbp1, Setd7, Sez6, Sez6l, Sf3b5, Sfi1, Sfrp2, Sfxn5, Sgcb, Sgcd, Sgcz, Sgip1, Sgk1, Spp1,
Sh2d1a, Sh3gl3, Sh3kbp1, Sh3pxd2a, Shcbp1, She, Shh, Shisa3, Shmt1, Shox2, Shroom3, Sil1, Sipa1l2, Six2, Six6, Skap2, Ski, Skil, Slc10a2, Slc10a7, Slc12a2, Slc12a8, Slc13a1, Slc14a2, Slc15a2,
Slc15a4, Slc16a11, Slc16a12, Slc16a14, Slc16a2, Slc18a1, Rfc1, Slc1a3, Slc1a4, Slc1a5, Slc22a23, Slc25a26, Slc25a36, Slc26a7, Slc26a9, Slc28a3, Slc2a1, Slc2a3, Slc30a3, Slc30a5, Slc30a7, Slc35b3, Slc35f1, Slc35f3, Slc35f4,
Slc36a4, Slc38a2, Slc38a4, Slc39a10, Slc39a11, Slc3a2, Slc40a1, Slc44a4, Slc45a4, Slc46a3, Slc4a1, Slc4a3, Slc5a1, Slc6a5, Slc6a6, Slc7a11, Slc7a1, Slc7a2, Slc7a8, Slc8a1, Slc9a9, Slit1, Slit2, Slit3, Slitrk1, Slitrk2,
Sln, Smad3, Smad6, Smarca2, Smarca5, Smarcad1, Smc2, Smg6, Smpd3, Smpx, Smtn, Smyd2, Smyd3, Smyd4, Snapc1, Snca, Snd1, Snf8, Snrpb, Snrpe, Snrpn, Sntb2, Snx16, Snx18, Snx19,
Snx29, Snx31, Socs6, Sod1, Sorcs1, Sorcs3, Sox1, Sox4, Sox5, Sox9, Sp1, Sp110, Sp4, Spag17, Spag6, Sparcl1, Spata16, Spata2l, Spata6, Spcs3, Specc1l, Spef2, Spg7, Spin1, Spire1,
Spns3, Spon1, Spred2, Spry2, Spsb1, Spsb4, Sptlc1, Add1, Srebf1, Srgap2, Srp9, Srpk2, Srrm2, Ssbp2, Ssbp3, Sstr1, St14, St3gal1, St3gal3, St6galnac2, St6galnac3, St8sia1, St8sia4, Stard10, Stard13, Stard4,
Stat3, Steap3, Stim2, Stk40, Stmn2, Stox2, Stxbp4, Stxbp5, Stxbp6, Suclg1, Suclg2, Sulf1, Sumf1, Supt3, Supt5, Sv2b, Svil, Syk, Syn3, Syne2, Syngr2, Syp, Sypl2, Syt16, Tac4,
Tacc1, Tacc2, Tacr3, Tacstd2, Taf1, Taf12, Taf3, Taf7, Tagap, Tanc2, Taok1, Tapt1, Tbc1d2b, Tbc1d9b, Tbca, Tbccd1, Tbce, Tbl1x, Tbl1xr1, Tbpl1, Tbx18, Tbx3, Tcerg1l, Tcf20, Tcf3,
Tcf7l2, Tdg, Tdrd3, Tead4, Tet2, Tex14, Tex15, Tex2, Tgfb2, Tgfbr3, Thra, Thsd4, Thsd7b, Thumpd3, Tiam2, Tifa, Tigd2, Tjp1, Tjp2, Tk2, Tle3, Tle4, Tlk1, Tll1, Tm2d1,
Tm4sf1, Tm4sf4, Tmc3, Tmeff2, Tmem106b, Tmem108, Tmem117, Tmem132d, Tmem135, Tmem161b, Tmem171, Tmem174, Tmem18, Tmem33, Tmem45a, Tmem50a, Tmem72, Tmpo, Tmprss2, Tmsb10, Tmsb4x, Tnc, Tnfaip3, Tnfrsf13b, Tnfrsf8,
Tnfsf8, Tnni3k, Tnrc6a, Tnrc6c, Tns3, Tob1, Tollip, Tomm20, Tox, Tox3, Tpd52, Tpd52l1, Tpk1, Tpm1, Traf3, Traf5, Trafd1, Tram1, Trappc6b, Trappc9, Trib1, Trim24, Trim29, Trim33, Trim37,
Trim44, Trim52, Trim61, Triml1, Trpa1, Trpm1, Trpc7, Trpm4, Trpm8, Trps1, Tshz1, Tshz3, Tsnax, Tspan11, Tspan5, Ttc12, Ttc13, Ttc14, Ttc21b, Ttc29, Ttc9, Ttll10, Ttll5, Ttyh2, Tubb3,
Tubb6, Tusc1, Tusc3, Twist2, Txk, Txndc11, Txnl1, Tyrp1, U2af2, Ubash3a, Ubash3b, Ubb, Ube2u, Ube2z, Ube4b, Ubqln1, Ubr2, Ubtd2, Ubxn2b, Ucp2, Ugcg, Ugp2, Ugt1a10, Ugt2a2, Uhrf2,
Umps, Unc13b, Unc5c, Unc93a, Uso1, Usp22, Usp29, Usp38, Usp42, Usp44, Usp47, Usp9y, Ust, Utp6, Utrn, Uvrag, Vamp2, Vangl1, Vangl2, Vcl, Vegfc, Vgll4, Vipr2, Vps53, Vps8,
Vrk1, Vrk2, Vstm2b, Vti1a, Vwa5b1, Wasf3, Wbp2, Wdr1, Wdr70, Wdr76, Wdr93, Wif1, Wiz, Wnk2, Wnt11, Wnt3, Wnt4, Wnt7b, Wscd1, Wscd2, Wwc2, Wwox, Xbp1, Xkr5, Xkr6,
Xkrx, Xpa, Xpnpep1, Xpo1, Xylt1, Ybx1, Yipf5, Ywhae, Ywhag, Zbed3, Zbtb20, Zbtb7a, Zbtb7c, Zc3h15, Zc3h7a, Zcchc14, Zdhhc22, Zdhhc7, Zfand5, Zfand6, Zfhx3, Zfhx4, Zfp36l1, Zfpm1, Zfyve28,
Zfyve9, Zhx2, Zkscan2, Zmat4, Zmiz1, Zmynd11, Znhit1, Znrf1, Zpld1, Zranb2, Sp2, Zscan2, Zzef1, Zzz3

Gene set: YAP1 20516196 ChIP-Seq MESCs Mouse
Study: PMID:20516196
